Stage III Colorectal Cancer AJCC v7
Homo sapiens, DisGeNET, all sources

UMLS: C3146250
Class: Neoplastic Process

Score below 0.1, mostly text-mined (44):
- BRAF (B-Raf proto-oncogene, serine/threonine kinase)
- EGFR (epidermal growth factor receptor)
- ERCC1 (ERCC excision repair 1, endonuclease non-catalytic subunit)
- ERCC2 (ERCC excision repair 2, TFIIH core complex helicase subunit)
- TOP1 (DNA topoisomerase I)
- SERPINA3 (serpin family A member 3)
- ACTG1 (actin gamma 1)
- ACTG2 (actin gamma 2, smooth muscle)
- KLK3 (kallikrein related peptidase 3)
- BCL2 (BCL2 apoptosis regulator)
- BTK (Bruton tyrosine kinase)
- CASP3 (caspase 3)
- CEACAM5 (CEA cell adhesion molecule 5)
- CEACAM3 (CEA cell adhesion molecule 3)
- CEACAM7 (CEA cell adhesion molecule 7)
- DPYD (dihydropyrimidine dehydrogenase)
- TYMP (thymidine phosphorylase)
- HLA-E (major histocompatibility complex, class I, E)
- KRAS (KRas proto-oncogene, GTPase)
- MTHFR (methylenetetrahydrofolate reductase)
- MTR (5-methyltetrahydrofolate-homocysteine methyltransferase)
- PPP1R12A (protein phosphatase 1 regulatory subunit 12A)
- NRAS (NRAS proto-oncogene, GTPase)
- PSG2 (pregnancy specific beta-1-glycoprotein 2)
- TP53 (tumor protein p53)
- TYMS (thymidylate synthetase)
- XRCC1 (X-ray repair cross complementing 1)
- MMP23B (matrix metallopeptidase 23B)
- MMP23A (matrix metallopeptidase 23A (pseudogene))
- PABPC4 (poly(A) binding protein cytoplasmic 4)
- FHL5 (four and a half LIM domains 5)
- SCO2 (synthesis of cytochrome C oxidase 2)
- MUC12 (mucin 12, cell surface associated)
- KCNQ1OT1 (KCNQ1 opposite strand/antisense transcript 1)
- ACOT7 (acyl-CoA thioesterase 7)
- CD274 (CD274 molecule)
- GALNT14 (polypeptide N-acetylgalactosaminyltransferase 14)
- MUC16 (mucin 16, cell surface associated)
- MMP21 (matrix metallopeptidase 21)
- ACTBL2 (actin beta like 2)
- MIR18A (microRNA 18a)
- MIR29A (microRNA 29a)
- POTEKP (POTE ankyrin domain family member K, pseudogene)
- POTEM (POTE ankyrin domain family member M)
